Organism: Candida dubliniensis CD36
Source: Gene Ontology annotations
Aspect: molecular function
Evidence codes: IEA electronic annotation

Genes annotated directly (1):
- PRC2 (Prc2p): enables, IEA

GO term: serine-type carboxypeptidase activity
Catalysis of the hydrolysis of a single C-terminal amino acid residue from the C-terminus of a polypeptide chain by a catalytic mechanism that involves a catalytic triad consisting of a serine nucleophile that is activated by a proton relay involving an acidic residue (e.g. aspartate or glutamate) and a basic residue (usually histidine).
Identifier: GO:0004185
Synonyms: serine carboxypeptidase activity
Parent terms: is a carboxypeptidase activity; is a serine-type exopeptidase activity
